# Melorheostosis

Organism: Homo sapiens
Source: Enrichr library Rare Diseases AutoRIF Gene Lists
Set type: genes associated with a disease
Resource: https://amp.pharm.mssm.edu/geneshot/

Genes (28):
- ACVR1 (activin A receptor type 1)
- BAD (BCL2 associated agonist of cell death)
- BMP2 (bone morphogenetic protein 2)
- C6 (complement C6)
- C7 (complement C7)
- CD46 (CD46 molecule)
- CRP (C-reactive protein)
- EXT1 (exostosin glycosyltransferase 1)
- FGFR3 (fibroblast growth factor receptor 3)
- GLI1 (GLI family zinc finger 1)
- HRAS (HRas proto-oncogene, GTPase)
- KRAS (KRas proto-oncogene, GTPase)
- LEMD3 (LEM domain containing 3)
- LRP5 (LDL receptor related protein 5)
- MAL (mal, T cell differentiation protein (MAL blood group))
- MAP2K1 (mitogen-activated protein kinase kinase 1)
- MRO (maestro)
- MSN (moesin)
- PIK3CA (phosphatidylinositol-4,5-bisphosphate 3-kinase catalytic subunit alpha)
- PTGS2 (prostaglandin-endoperoxide synthase 2)
- RUNX2 (RUNX family transcription factor 2)
- SMAD1 (SMAD family member 1)
- SMAD2 (SMAD family member 2)
- SMAD3 (SMAD family member 3)
- SMS (spermine synthase)
- SOST (sclerostin)
- SPARC (secreted protein acidic and cysteine rich)
- TGFB1 (transforming growth factor beta 1)
